Disease: HIV Seropositivity
Species: Rattus norvegicus
Database: Rat Genome Database disease ontology annotations
Description: Development of neutralizing antibodies in individuals who have been exposed to the human immunodeficiency virus (HIV/HTLV-III/LAV).
Identifier: DOID:9003284
Synonyms: AIDS Seroconversion; AIDS Seropositivity; Anti HIV Positivity; HIV Antibody Positivity; HIV Seroconversion; HTLV III Seroconversion
Parent terms: is a human immunodeficiency virus infectious disease
Evidence codes: ISO sequence orthology

Genes annotated directly (7):
- Alb (albumin): ISO from CTD PMID:17209195
- Aph1b (aph-1 homolog B, gamma secretase subunit): susceptibility, ISO PMID:19774691
- Clec4m (C-type lectin domain family 4 member M): ISO PMID:25656622 | susceptibility, ISO PMID:16453266; ISO PMID:20217198
- Klrk1 (killer cell lectin like receptor K1): ISO PMID:27091211
- Ncr1 (natural cytotoxicity triggering receptor 1): ISO PMID:27091211 | treatment, ISO PMID:18724804
- Nefl (neurofilament light chain): treatment, ISO PMID:30105502
- RT1-Db1 (RT1 class II, locus Db1): ISO PMID:20224785
